chromosome, centromeric region
Caenorhabditis elegans, Gene Ontology annotations

The region of a chromosome that includes the centromeric DNA and associated proteins. In monocentric chromosomes, this region corresponds to a single area of the chromosome, whereas in holocentric chromosomes, it is evenly distributed along the chromosome.

Identifier: GO:0000775
Synonyms: centromere complex; chromosome, centric region
Parent terms: is a chromosomal region
Child terms with annotated genes: condensed chromosome, centromeric region (69); pericentric heterochromatin (4); chromosome, centromeric core domain (3)
Aspect: cellular component
Evidence codes: IBA biological aspect of ancestor; IDA direct assay; IEA electronic annotation

Genes annotated directly (6):
- mix-1 (Mitotic chromosome and X-chromosome-associated protein mix-1): located in, IDA PMID:15557118
- hcp-4 (HoloCentric chromosome binding Protein): located in, IDA (existence overlaps mitotic prophase; existence overlaps mitotic prometaphase; existence overlaps mitotic metaphase) PMID:28122936
- dscc-1 (Sister chromatid cohesion protein DCC1): is active in, IBA
- knl-2 (Kinetochore null protein 2): is active in, IBA | located in, IDA PMID:17339379; IDA PMID:28122936; IEA
- hcp-3 (Histone H3-like centromeric protein hcp-3): located in, IDA (existence overlaps WBls:0000006; existence overlaps mitotic cell cycle) PMID:25919583; IDA PMID:28122936; IEA
- smc-4 (Structural maintenance of chromosomes protein 4): located in, IDA PMID:11914278

Genes annotated directly: located in, IEA (8):
csc-1 czw-1 hcp-6 kin-20 kle-2 lin-53 pptr-2 sgo-1

Further genes annotated to more specific terms (68):
air-1, air-2, baf-1, bir-1, bir-2, bub-1, bub-3, cec-1, cec-3, cec-6, cls-1, cls-2, cls-3, cpar-1, dhc-1, dnc-1, dnc-2, dpy-28, ebp-2, F20D6.9, F54A3.2, hcp-1, hcp-2, him-1, him-10,
his-69, his-70, his-71, his-72, his-74, hpl-1, kbp-1, kbp-2, kbp-3, kbp-4, kbp-5, klp-7, knl-1, knl-3, lis-1, mel-28, mis-12, ndc-80, npp-10, npp-15, npp-23, nud-2, pch-2, plk-1, plk-2,
plk-3, rack-1, rod-1, san-1, scc-1, scc-3, ska-1, smc-3, spat-1, spdl-1, sys-1, T04H1.5, tac-1, wdr-5.2, wdr-5.3, ZC155.2, zwl-1, zyg-9
